NFYA (nuclear transcription factor Y subunit alpha)
Homo sapiens, ChEA3, ARCHS4 co-expression library

Content: the 300 genes whose expression follows the factor's most closely across public RNA-seq samples

Co-expressed genes (300):
CUL4A, FAM199X, AHCTF1, RPL17P35, RPL23AP40, PHF20L1, HNRNPU, RANP6, LMNB1, TRIP12, NUP153, ACIN1, SPATA31D5P, SMG7, SPATA31C2, AKAP4, KIF2B, CABS1, SPATA31F1, TXNDC2, SPATA31D1, ELOCP4, TRIM60P10Y, NMTRS-TGA3-1, IGHD1-1,
IGHD1-14, IGHD1-20, IGHD1-26, IGHD1-7, IGHD1OR15-1A, IGHD1OR15-1B, IGHD2-21, IGHD4-11, IGHD4-17, IGHD4-23, IGHD4-4, IGHD4OR15-4A, IGHD4OR15-4B, IGHD5-12, IGHD5-18, IGHD5-24, IGHD5-5, IGHD5OR15-5A, IGHD5OR15-5B, IGHD6-13, IGHD6-19, IGHD6-25, IGHD6-6, IGHD7-27, IGHVIII-22-2,
TRBD1, TRDD1, TRDD2, TRDD3, SPATA31A1, KRTAP5-14P, IGHD3OR15-3A, IGHD3OR15-3B, ELOCP13, SFPQ, RBM12, TSPY21P, TRIM42, YWHAEP2, MTND3P3, IGHD2OR15-2A, IGHD2OR15-2B, SIRT1, PRPF8, ELOCP9, DDX3X, SF1, CDY8P, TSPY16P, SP1,
ACTR2, PRRC2A, TCF20, EIF3A, SRRM5, DHX9, TBC1D28, GARIN6, SPATA31D3, MTND3P20, SPATA31A3, DUSP21, RNF151, SPATA31A5, CCDC54, GARIN3, TPPP2, PBX2, PABPC1, U2AF2, CNOT1, FAM32BP, ILF3, SP3, SPATA3,
ELOCP10, ELOCP34, SPZ1, IGKV2D-36, SMARCC1, NUFIP2, EIF4G1, PRR30, HNRNPL, GTF2IP20, PRM2, SRSF1, KIFC1, HOMER2P2, RCC2, CAPRIN1, HNRNPUL1, HNRNPA3, GTF2IP12, GARIN1B, CRIPTOP1, GOLGA6D, GARIN5B, HYOU1, OSBPL8,
INCENP, GOLGA6B, CKAP5, TOPBP1, IPO7, SF3A1, FAM187B, TMPO, RAD21, UBQLN3, BRK1P2, TSSK2, XPO1, SMCP, PPP1R2C, ZNF646, USP9YP24, TBC1D3B, GTSF1L, TBC1D3F, CPAP, UBQLNL, TRRAP, SNX1, BLTP2,
NOLC1, ACSBG2, PPP4R3A, USP7, WDR82, BRPF3, ODF1, ISY1-RAB43, DDX42, GIGYF2, IGHVII-67-1, TBC1D3P1, TBC1D3G, CCDC196, SSRP1, YBX1, LMNB2, ADAM6, CCDC188, FSCB, H1-7, SPPL2C, GOLGA6L7, IGF2R, SPATA31F2P,
PAK2, GOLGA6L2, HIPK1, NONO, TNP1, SPANXN5, BPIFA3, DCAF1, MS4A14, UTP3, PATL1, DNAJB8, GOLGA6L10, HNRNPK, PCSK4, CHD4, TRIM28, UBE2V1P7, SRRM2, ANP32A, IKZF1, KPNB1, SERBP1, PRPF19, ELOCP17,
ZDHHC5, POM121, ASXL2, GOLGA6L3P, LARP1, MSN, NOP9, HCFC1, TCP11, VN1R32P, LELP1, SNRNP200, GANAB, RBMY2UP, CPSF7, UBTF, CTPS1, NCAPD2, PDS5A, HNRNPA2B1, FUS, EEF1A1, SYNCRIP, OPA1, SMCR8,
CST8, MEX3C, GOLGA6L22, ACTRT2, CARM1, CFAP144P1, FBRS, OSBP, PTBP3, KDM3B, EIF4B, NUP210P1, UQCR11, TRMT5, ACTL7B, RNASEH1P2, GOLGA6L5P, RNF169, CSNK1G2, AP2A1, ALMS1, TAF15, NEMP1, NUP98, CTAGE1,
UGGT1, PRM3, LRPPRC, GATAD2A, PRKDC, AKAP1, MED13L, ANAPC1, PLAGL2, ATP11B, NSD1, PPP6R1, ZNF217, UBAP2L, FNDC8, HNRNPA1, NUP210, HIRA, PGK2, ARHGAP11A, TBC1D3P2, HOMER2P1, KDM2A, SMC1A, UBP1,
EIF4G2, NUP205, DNAJA1, RAD23B, STT3B, SPATA31C1, OR2H1, EVX2, DIAPH1, BOD1L2, KDM1A, SAFB, ZC3H18, HSFY1P1, NSD2, HNRNPAB, SUPT6H, PPTC7, DDX21, TMCO5B, PIP5K1A, OR7E156P, SRCAP, HNRNPUL2-BSCL2, ATXN7L3
